presynaptic endosome membrane
Bos taurus, Gene Ontology annotations

The lipid bilayer surrounding a presynaptic endosome.

Identifier: GO:0098954
Parent terms: is a endosome membrane; part of presynaptic endosome
Aspect: cellular component
Evidence codes: IBA biological aspect of ancestor; IEA electronic annotation

Genes annotated directly (1):
- VAMP4 (vesicle associated membrane protein 4): is active in, IBA; IEA
